Organism: Homo sapiens
Source: Orphanet rare diseases and associated genes

Associated genes (1):
- SETD2 (SET domain containing 2, histone lysine methyltransferase): disease-causing germline mutation(s), PMID:32710489

Disease: SETD2-related microcephaly-severe intellectual disability-multiple congenital anomalies syndrome
A rare genetic multiple congenital anomalies/dysmorphic syndrome characterized by microcephaly, severe global developmental delay and intellectual disability, hypotonia, respiratory insufficiency, failure to thrive, and congenital anomalies affecting the skeleton, eyes, and several organ systems. Seizures and hearing loss are sometimes observed. Independent ambulation and meaningful speech are not attained. Common dysmorphic facial features include small forehead, biparietal narrowing, flat face, hypertelorism, arched eyebrows, short, upslanting palpebral fissures, wide nasal bridge, small, upturned nose, forward facing ears, and micrognathia. Brain imaging shows structural abnormalities in all patients.
Identifier: ORPHA:597743
Parent terms: is a Rare syndrome with cardiac malformations; is a Syndrome with microcephaly as a major feature; is a Multiple congenital anomalies/dysmorphic syndrome-intellectual disability; is a Syndromic urogenital tract malformation; is a Syndromic renal or urinary tract malformation; is a Genetic multiple congenital anomalies/dysmorphic syndrome-intellectual disability
